DNA polymerase binding
Canis lupus familiaris, Gene Ontology annotations

Binding to a DNA polymerase.

Identifier: GO:0070182
Parent terms: is a enzyme binding
Aspect: molecular function
Evidence codes: IBA biological aspect of ancestor; IEA electronic annotation

Genes annotated directly (2):
- CDT1 (chromatin licensing and DNA replication factor 1): enables, IBA; IEA
- FANCD2 (FA complementation group D2): enables, IBA; IEA

Genes annotated directly: enables, IEA (13):
- ACD (ACD shelterin complex subunit and telomerase recruitment factor)
- CDK2AP1 (cyclin dependent kinase 2 associated protein 1)
- FANCI (FA complementation group I)
- HMGB1 (high mobility group box 1)
- HSP90AA1 (heat shock protein 90 alpha family class A member 1)
- LONP1 (lon peptidase 1, mitochondrial)
- NABP2 (nucleic acid binding protein 2)
- NAT10 (N-acetyltransferase 10)
- PAXX (PAXX non-homologous end joining factor)
- PCNA (proliferating cell nuclear antigen)
- POLG2 (DNA polymerase gamma 2, accessory subunit)
- RAD51 (RAD51 recombinase)
- RTEL1 (regulator of telomere elongation helicase 1)
